Organism: Rattus norvegicus
Source: Rat Genome Database disease ontology annotations
Evidence codes: ISO sequence orthology

Genes annotated directly (1):
- Plcg2 (phospholipase C, gamma 2): ISO from OMIM; ISO from ClinVar PMID:17576681

Disease: autoinflammation, antibody deficiency, and immune dysregulation syndrome
An autoimmune disease characterized by recurrent blistering skin lesions with a dense inflammatory infiltrate and variable involvement of other tissues, including joints, the eye, and the gastrointestinal tract that has material basis in heterozygous mutation in the PLCG2 gene on chromosome 16q23.
Identifier: DOID:0070615
Synonyms: APLAID; autoinflammation and PLCG2-associated antibody deficiency and immune dysregulation; AUTOINFLAMMATION, ANTIBODY DEFICIENCY, AND IMMUNE DYSREGULATION; autoinflammation, antibody deficiency, and immune dysregulation, PLCG2-associated; AUTOINFLAMMATION-PLCG2-ASSOCIATED ANTIBODY DEFICIENCY-IMMUNE DYSREGULATION
Parent terms: is a autosomal dominant disease; is a primary immunodeficiency disease; is a Hereditary Autoinflammatory Diseases
